microRNA set: regulation of type III interferon production (GO:0034344)
Species: Homo sapiens
Database: miEAA, GO Annotations indirect mature

microRNAs (6):
hsa-miR-29b-3p, hsa-miR-10b-5p, hsa-miR-15b-5p, hsa-miR-218-5p, hsa-miR-26b-5p, hsa-miR-424-5p
